GO0008283 cell proliferation
Homo sapiens, miEAA, miRWalk GO mature

microRNAs (245):
hsa-let-7a-5p, hsa-let-7b, hsa-let-7b-5p, hsa-let-7c-5p, hsa-let-7d-5p, hsa-let-7e-5p, hsa-let-7f-5p, hsa-let-7g-5p, hsa-let-7i-5p, hsa-miR-1-3p, hsa-miR-100-5p, hsa-miR-101-3p, hsa-miR-103a-3p, hsa-mir-106a, hsa-miR-106a-5p, hsa-mir-106b, hsa-miR-106b-3p, hsa-miR-106b-5p, hsa-miR-107, hsa-miR-10a-5p, hsa-miR-10b-5p, hsa-miR-1180-3p, hsa-miR-122-5p, hsa-miR-1225-3p, hsa-miR-1226-3p,
hsa-miR-1227-3p, hsa-miR-1229-3p, hsa-miR-124-3p, hsa-miR-125a-3p, hsa-miR-125a-5p, hsa-miR-125b-5p, hsa-miR-126-3p, hsa-miR-126-5p, hsa-miR-1260b, hsa-miR-128-3p, hsa-miR-1285-3p, hsa-miR-1296-5p, hsa-miR-1301-3p, hsa-miR-1303, hsa-miR-130a-3p, hsa-miR-130b-3p, hsa-miR-130b-5p, hsa-miR-132-3p, hsa-miR-133a-3p, hsa-miR-133b, hsa-miR-137-3p, hsa-miR-138-5p, hsa-miR-141-3p, hsa-miR-142-3p, hsa-miR-143-3p,
hsa-miR-144-3p, hsa-miR-145-5p, hsa-miR-146a-5p, hsa-miR-148a-3p, hsa-miR-148b-3p, hsa-miR-149-3p, hsa-miR-149-5p, hsa-miR-150-5p, hsa-miR-151a-5p, hsa-miR-152-3p, hsa-miR-155-5p, hsa-miR-15a-5p, hsa-miR-15b-5p, hsa-miR-16-5p, hsa-miR-17-3p, hsa-miR-17-5p, hsa-miR-181a-3p, hsa-miR-181a-5p, hsa-miR-181b-5p, hsa-miR-181d-5p, hsa-miR-182-5p, hsa-miR-183-5p, hsa-miR-185-5p, hsa-miR-186-5p, hsa-miR-18a-3p,
hsa-miR-18a-5p, hsa-miR-1909-5p, hsa-miR-191-5p, hsa-miR-1914-5p, hsa-miR-192-5p, hsa-miR-193b-3p, hsa-miR-195-5p, hsa-miR-196a-5p, hsa-miR-196b-5p, hsa-miR-197-3p, hsa-miR-199a-3p, hsa-miR-199a-5p, hsa-miR-199b-5p, hsa-miR-19a-3p, hsa-miR-19b-3p, hsa-miR-200a-3p, hsa-miR-200b-3p, hsa-miR-200c-3p, hsa-miR-203a-3p, hsa-miR-204-5p, hsa-miR-205-5p, hsa-miR-206, hsa-miR-20a-5p, hsa-miR-20b-5p, hsa-miR-21-5p,
hsa-miR-210-3p, hsa-miR-214-3p, hsa-miR-215-5p, hsa-miR-216a-5p, hsa-miR-217-5p, hsa-miR-22-3p, hsa-miR-221-3p, hsa-miR-222-3p, hsa-miR-223-3p, hsa-miR-224-5p, hsa-miR-23a-3p, hsa-miR-23b-3p, hsa-miR-24-3p, hsa-miR-25-3p, hsa-miR-26a-2-3p, hsa-miR-26a-5p, hsa-miR-26b-5p, hsa-miR-27a-3p, hsa-miR-27b-3p, hsa-miR-28-5p, hsa-miR-296-3p, hsa-miR-296-5p, hsa-miR-29a-3p, hsa-miR-29b-3p, hsa-miR-29c-3p,
hsa-miR-301a-3p, hsa-miR-301b-3p, hsa-miR-302a-3p, hsa-miR-302b-3p, hsa-miR-302c-3p, hsa-miR-302d-3p, hsa-miR-30a-3p, hsa-miR-30a-5p, hsa-miR-30b-5p, hsa-miR-30c-1-3p, hsa-miR-30c-2-3p, hsa-miR-30c-5p, hsa-miR-30d-5p, hsa-miR-30e-3p, hsa-miR-30e-5p, hsa-miR-31-5p, hsa-miR-32-5p, hsa-miR-320a-3p, hsa-miR-320b, hsa-miR-324-3p, hsa-miR-324-5p, hsa-miR-326, hsa-miR-328-3p, hsa-miR-330-3p, hsa-miR-331-3p,
hsa-miR-335-5p, hsa-miR-337-3p, hsa-miR-339-5p, hsa-miR-33a-5p, hsa-miR-340-5p, hsa-miR-342-3p, hsa-miR-346, hsa-miR-34a-5p, hsa-miR-34b-3p, hsa-miR-34b-5p, hsa-miR-34c-5p, hsa-miR-361-5p, hsa-miR-362-3p, hsa-miR-363-3p, hsa-miR-372-3p, hsa-miR-373-3p, hsa-miR-374a-5p, hsa-miR-374b-5p, hsa-miR-375-3p, hsa-miR-378a-3p, hsa-miR-378a-5p, hsa-miR-380-5p, hsa-miR-421, hsa-miR-423-3p, hsa-miR-423-5p,
hsa-miR-424-5p, hsa-miR-425-5p, hsa-miR-429, hsa-miR-449a, hsa-miR-449b-5p, hsa-miR-450a-1-3p, hsa-miR-451a, hsa-miR-454-3p, hsa-miR-455-3p, hsa-miR-483-3p, hsa-miR-484, hsa-miR-485-5p, hsa-miR-488-5p, hsa-mir-491, hsa-miR-491-5p, hsa-miR-494-3p, hsa-miR-497-5p, hsa-miR-500a-5p, hsa-miR-501-5p, hsa-miR-502-3p, hsa-miR-503-5p, hsa-miR-504-5p, hsa-miR-505-3p, hsa-miR-505-5p, hsa-miR-513a-5p,
hsa-miR-518b, hsa-miR-519a-3p, hsa-miR-519c-3p, hsa-miR-519d-3p, hsa-miR-542-3p, hsa-miR-542-5p, hsa-miR-548d-3p, hsa-miR-559, hsa-miR-562, hsa-miR-5787, hsa-miR-589-3p, hsa-miR-590-3p, hsa-miR-605-5p, hsa-miR-608, hsa-miR-612, hsa-miR-615-3p, hsa-miR-625-5p, hsa-miR-628-3p, hsa-miR-630, hsa-miR-636, hsa-miR-671-3p, hsa-miR-671-5p, hsa-miR-7-5p, hsa-miR-708-3p, hsa-miR-744-5p,
hsa-miR-760, hsa-miR-766-3p, hsa-miR-769-3p, hsa-miR-769-5p, hsa-miR-874-3p, hsa-miR-877-3p, hsa-miR-877-5p, hsa-miR-9-5p, hsa-miR-92a-1-5p, hsa-miR-92a-3p, hsa-miR-92b-3p, hsa-miR-93-3p, hsa-miR-93-5p, hsa-miR-935, hsa-miR-937-3p, hsa-miR-941, hsa-miR-96-5p, hsa-miR-98-5p, hsa-miR-99a-5p, hsa-miR-99b-3p
